Kinase: SRC (SRC proto-oncogene, non-receptor tyrosine kinase) (part 1 of 2)
Species: Homo sapiens
Database: KEA3, STRING library
Content: functional partners from STRING

Associated proteins (4546):
MITF, EDARADD, SUCLG1, RNF139, ZNF569, SPRY4, CYP27A1, TNKS2, HMOX1, LGR5, MYL7, MAPK14, H4C2, PRPS1, HYAL2, ITK, CCR7, KIF5C, PDP1, AQP2, UBE3A, RIC8A, CADM1, REPS2, TRPV1,
APOB, PPP3CA, SOD1, FLNA, SDHB, TRPC4, MYL3, CDKN2C, PLEKHA2, UBE2D2, LILRA6, EPS15L1, IFNA1, PLXNB3, KHSRP, ARPC2, TEF, CYBA, CLEC3A, HNF1A, HAVCR2, EGLN2, E2F4, PGAM5, RBL2,
TCF7L2, WHRN, RALB, RRM1, ITGA2, GGT2P, RAG1, ITIH4, XRCC6, NDUFS3, HCN4, YBX1, GAB3, PYCR1, UBE2C, RACK1, RASGRP4, ALDH1A3, CIB2, PALM, ANXA7, LRRC32, SH2D3C, MMUT, TRAF3,
TRIB2, CASKIN2, HNF4A, DTX3, GRIN3B, CDK4, KLK1, MCM7, ACTG1, NR1H4, ACTR3, NFKBIB, NCR1, SOCS5, KIRREL3, TOLLIP, DDIT4, EDN1, CAMK1D, SOX10, TNRC6C, PCBP2, KIF17, ZNF106, H3-3B,
CALU, FNBP1L, SNX17, COBL, SOD2, IFNAR2, CGNL1, SEMA6B, GTF3A, HDC, EPHB3, CDH3, CYP2S1, HIF1A, FH, DKK1, TNS3, GNAI3, ID1, LEFTY2, FRS2, CD34, FNBP4, TCERG1, TUBB,
RAPH1, GTF2IRD1, MEF2D, MPL, TAF1, TPR, TCF20, KEAP1, PRRX1, ARHGAP9, FGF3, LRRC1, DOCK8, NUAK2, CCNB1, SORBS1, PHB2, SLPI, DSG4, COL3A1, FERMT3, EPAS1, PPIG, MAPK8IP1, P2RY12,
UBR2, PLCB1, PARD6G, DUSP4, NCOA4, FZD6, MMP13, HIC1, TUBB4A, FBN1, HTRA2, SIK1, TLR4, SETD7, KISS1, RTCA, PKM, ADRB2, NUP214, PTGES, CNTF, SMARCC2, PPP1R12A, SRRT, PTPRJ,
GRB2, IARS1, PIAS1, ACTG2, FGFRL1, CD81, BRK1, PEA15, HYDIN, PI4KB, RPL10, ARTN, GFRA1, ADRA2C, SERPINH1, TRPV6, NOVA1, SDC2, CHST14, WNT11, IL5, PALS2, NCKAP1L, STK25, TRAF1,
BUB1B-PAK6, PDLIM5, MYO10, CD300LF, ARVCF, SOD3, SPHK2, FLOT1, CFL2, IKBKG, CD79B, LIN28B, RHEBL1, GZMB, TTR, ARF3, MGST1, KLKB1, GRK3, GRM7, GP6, ALDH3A1, NOS2, ARL10, ST6GAL1,
AGO1, CHUK, SIGLEC9, CCND1, SVIL, MLANA, RAP2B, NCF4, EPHA3, ERAS, MUSK, DUOX1, CEP55, WDR18, UPK3A, RGS18, RND2, ULBP2, CACNA1E, CLCN3, CIITA, KIRREL1, ARL2, SAV1, ENPP2,
TG, SDC3, KIF3B, TGFB1, CACNA1A, DEPTOR, ARHGAP5, SULT2B1, EYA3, TFRC, MIF, NDUFA13, MCAM, OPHN1, AGO4, MAP1LC3B2, BTC, SSTR3, NPHP3, ATP11A, ARL17B, FMO5, DAAM1, FKBP7, MYL6,
MALT1, THRA, DRD5, DEFB103B, PTGS2, CNR1, KISS1R, PPID, CSF2, UBE2D3, CYP2A6, ZFPM2, HNRNPC, NCOA7, TMPO, RINL, UBE2A, PKP1, CTSK, CALD1, LNX2, TBK1, ZNF112, KCNA1, TNFRSF1A,
TNFRSF9, BAX, CHIA, HELZ2, PPP2R5A, LMOD1, LIN7C, LDHA, KRT8, RAPGEF2, ADM, NOXA1, PSMD4, NNAT, IL7R, PIK3CD, CSH2, FMNL2, RICTOR, SLC2A1, SOCS4, PPM1N, BANK1, SYNGR1, PAK5,
AMH, NOG, DNMT3B, CD63, TRAP1, TEK, GTPBP3, SNX18, GAPVD1, DIRAS1, PTBP2, LCP1, ARFGAP3, NEDD4L, PPP4C, BRD3, CNTN6, DDR2, MINDY1, NKX2-1, DUSP14, H4C1, SUMO1, PPARD, PTPRG,
ZNF629, TLX1, BPTF, SPRED1, TCF3, CBY1, GNGT1, HOXB5, PRTN3, KLK5, LRP2, ACTC1, IRF8, MSH2, ADGRL3, CIART, MC1R, DOLPP1, SLAMF6, GOLPH3, APOC2, TNFAIP3, TRPC3, CASP9, NOTCH1,
ESR1, ETV4, SPHK1, RAB32, LAMA4, FZD8, YWHAB, RHOB, ICAM2, WNT8A, ITGAD, NDRG1, H4C13, EIF4G3, EFNA4, LRRC15, PAK3, PRKDC, LYN, CAV2, IRS2, UBE2I, DOK2, VEGFB, PTPN20,
NPY, SNN, PTPRM, NGFR, DNAJC6, ZNF622, CCL26, NMT1, FBXW11, CHRNA1, CAPZA2, SERPINA5, JUND, MX1, CTNNA2, PTPRF, SLC67A1, CAMK2D, SARNP, PRKG1, TBX1, EIF4B, CDH11, ZYX, IGSF8,
CD44, KIF13B, GDNF, PROK1, FGF16, MAPKAPK5, ARL5A, KSR2, GPER1, CDC45, NTN1, FMR1, SLC2A11, MAPKAPK3, MPP2, SPTAN1, ATP1A1, KEL, SNAP25, ADCY5, POTEJ, HMOX2, SCARA3, GRIN1, UNC80,
JAM3, ACSBG1, INHBC, GSN, MMP8, CACNB1, PANX3, FLRT3, MBNL1, SRPK1, TCL1A, KCNJ1, MYH1, RAP2C, ALDH1A1, TFCP2, GDF15, C1QTNF3, SIGLEC8, DSC2, GPR39, EPHB2, DRD3, ATP13A2, LIN28A,
CRLF2, DERL3, CEACAM8, TECR, FOLH1, SLC16A4, RGS20, DAPK2, GAST, CYP3A4, PDPN, CSNK2B, SCD, SIT1, PKN1, CCL11, ACHE, SHC2, TFF1, CXCR3, CARD10, PPP3CB, PSIP1, CDKN1C, RHEB,
BMP7, ACTB, SMUG1, ACTR3C, SRR, DNAJC5, ST14, KANK2, CXCR4, SMPD1, KRIT1, ANXA6, DCLK3, ELP1, BHLHA9, MAPK7, PSTPIP2, CDHR1, LCMT1, CYTIP, LGALS4, NCAM1, GZMM, PRKCG, VCAM1,
ACTR2, NUP62, CLEC2B, MOG, SYNPO, CACNA1F, ELMO1, STIM2, SYN3, SIL1, SEMA3G, SOX4, WNT2, TNK1, GCG, ATXN2L, SH2D3A, ARL9, FUNDC1, DLG5, SGCE, FAM114A2, TRIM15, KCNE2, MTOR,
F3, PPP2R5B, NPPA, NFATC3, MAP1LC3B, SEC22B, EPHX1, FUS, PLAG1, EFHD2, DERL1, ARID3A, RASD2, GDF6, EML4, NRXN1, RAB11A, PSMA6, MAP2K5, PIGR, FLT3LG, ID3, H4C4, TWSG1, TNIP1,
RAB21, CD5, FERMT1, PXDNL, PTPRC, LSS, ANKRD2, TASP1, KCNMA1, WFDC1, BTG3, SEMA7A, TGM2, RGS11, PREX1, EDNRB, CS, CAPN1, MYCN, BCL2A1, CTRL, DPM1, PARD3, ELAVL1, MST1R,
HDAC7, TNS4, DYRK2, HK2, STMN1, SCARF1, CEND1, PTPN22, WNT9A, IFNL3, CHMP4A, HCRT, DNAJB7, SLC9A1, FGF7, CD40LG, ADRA1A, LAMA1, PGF, USP6NL, HCN2, MMP15, SPAG11A, GDF9, PI3,
GJC1, CSF1, HHIP, PANX1, CPEB1, AGO3, RDX, PTH, KCNK13, SOX2, TLK2, EDAR, NGF, CLU, TGFB1I1, FERMT2, MFN2, PARL, PTCHD3, ABI2, RORC, LAMA3, SEMA4F, FAM53B, PPP1R8,
INVS, GP9, KBTBD11, DLL1, PBXIP1, GLUL, CD69, ANTXR1, STIP1, BHLHE22, BMF, ESRP1, CD33, ARL16, CD22, PDLIM4, UBE2U, SMAD5, CAMK2A, EFNB3, ITGB5, ARL17A, IGLL1, GRIP1, RBFOX2,
SUV39H1, GSK3B, RIT1, MYSM1, GSK3A, LRRK1, SLC4A7, CCL2, ZAP70, ARAP1, LARS1, TGFBR3, UAP1, ETS2, AKAP5, NLGN4X, NME1, CASS4, TP53, KLRB1, SH3PXD2A, PPP5D1P, SCT, COX6B1, SP9,
JMJD6, ITGBL1, TSSK6, CARD11, PDGFB, NR0B2, PML, CNKSR1, FGF2, SEMA3A, ALG2, ULK1, MAP3K8, PEBP1, PSPN, REM1, CD59, SSTR2, ESCO2, FAM131B, ITGA11, HPX, NOP53, FSHB, GJB6,
NCK2, TWF2, CTCF, PKDREJ, TRPM4, MYO1F, ATG3, PRKAG2, ENG, EGR2, CAMP, DGKZ, PPP2R3A, SUFU, ADRB1, ECT2, NTS, YWHAE, PTCH1, CLCN1, RB1CC1, ARHGAP24, SH3KBP1, NME2, FKBP8,
RYK, MMD, SERPINF1, MYL5, HTR4, RASGRP1, TSPOAP1, FRAT2, KIF5A, DLG4, HNRNPK, ATP6V0A2, LAMP2, IL37, LRP5, CDK7, CD276, HSD3B2, IFITM1, PJA1, OSR2, CLEC11A, WNT10A, NR5A1, WDR64,
CASKIN1, DKK3, PTK2B, TNFRSF1B, ITSN2, RGS5, DUSP16, ERBIN, SH3GL3, NCKAP1, RHOT1, LMO7, RGS7, HSD17B6, CA5B, UCK1, UNG, NID1, RHOBTB3, KIR3DL1, EREG, GCK, LDLRAP1, KLF4, UBASH3A,
FOXO4, THAP1, SKAP2, TGFBR2, GAB2, SELPLG, CHRNG, PPA1, TWIST1, LIAS, PCDH8, CNOT1, CDK6, MAP3K15, CADM3, MT-CO2, HCK, NBPF1, CHFR, ZFYVE1, HTR3A, GRAP2, BAG1, TPX2, LRIG1,
MPZL1, NPHS2, FOSL2, UBE2D4, CCR6, SLC37A2, AAK1, PRKCZ, EPHA7, BRMS1L, UBAC1, VEGFD, TSPAN14, VLDLR, RHOU, TREM1, ROCK1, OSTF1, DLGAP4, ENO4, INS, GPX4, KCNJ16, FPR1, SP3,
TH, FBN2, PTPRR, ESPL1, ENO3, CHKA, GRN, APBB1, PTN, FUBP1, SDHC, UBE2T, SPARC, STK10, CAPN3, CD36, RBBP4, EPS8L2, NMUR2, CD19, LRFN4, TRARG1, CFL1, PRNP, EPB41L3,
PLAU, MYB, SIRPA, BGLAP, IL13, ENTPD1, PYCARD, MAGI3, SMG1, HSH2D, FAS, CLEC4C, EEF2, SP1, PAX6, HLA-C, KDM6A, PPP1R12C, NLE1, CSNK1A1, FKBP10, OCSTAMP, SMO, RNPEP, ATP7B,
TEN1-CDK3, H2AC18, SPRY2, TFAM, SCIN, DNTT, WBP1, SND1, APP, NEK7, BMP4, CAMK4, DLGAP3, NDFIP1, CLEC7A, NOTCH4, PDCD6IP, NTRK3, CA3, PIK3CB, BIRC5, FGFR3, PLAT, PAFAH1B1, IDO1,
ARL4D, RAB4B, TCIRG1, ARG1, CAPZA1, WWP2, PDGFA, MAP3K3, MYL4, BRDT, XBP1, GHR, GRK4, HSPA4, MICALL1, KLRC4, PRKCQ, SHE, PSKH2, APPL1, ATP2C1, PIK3CG, EGFL7, LAMC3, FST,
NEFL, KIF20B, OSTM1, ST13, IL15, ACE2, ISG20, DDR1, CACNB4, HSPB8, PIM3, ARV1, SGK1, PDHA1, HDAC9, WNT7B, BTLA, SH3GL1, TNFRSF8, ARHGAP10, FZD5, GNB5, RASSF5, IL1B, RPS6KA1,
TMSB4X, MUC1, PTPN18, SRRM1, IKZF1, INPP4B, PTPRN2, CETN3, UNC5C, FAP, RPS6KA5, TPTE, LILRA4, NOTCH2NLA, CAPN10, CFLAR, KDM7A, LIF, GPC2, PTPRK, ARHGAP4, MYL11, P2RX3, FUT2, KRT18,
GATA4, TSPAN3, DDX41, FLII, DNM2, PLXNA3, GAPDHS, HFE, MPRIP, DUSP7, FCER1A, PDGFD, EGR1, FCHSD1, FAM120A, DHDDS, IRAK1, ROCK2, XRCC3, BAIAP2L1, MET, TYMP, HMGCR, CYP17A1, DLL3,
RASGRF2, TRPV2, SERPINB6, KIF15, ARHGEF25, STK39, RGS17, WHAMM, OGDH, GC, AS3MT, JAK3, CX3CR1, ABTB1, UBE2J1, H4C8, UCP2, SHANK1, HOXB6, WDFY3, COX4I1, ARF6, BIRC2, MLLT10, NCAM2,
PLCB3, DUSP1, CORO1A, TSPO, MEFV, PTCH2, NCKIPSD, PCLAF, GATA2, BCAM, IGLL5, VAPB, WNT3, CHRM1, TNK2, TUB, BATF, LMAN1, DOHH, NEXN, AGRN, NTRK2, UCN, SACK1D, ANK2,
CD40, LPXN, MST1, STAT4, DHX37, TEC, ZNF410, KCNH2, MAML1, MTSS1, MEGF11, MDM2, SEPTIN2, TPM4, RELA, CAPN13, ARPP21, CD6, PIK3R2, PIGA, ROR1, AIFM1, CUL4A, DGKA, PMS2,
NKD1, CACNB3, ARHGEF16, STYXL1, ADORA1, ARHGEF6, TNFSF13B, MYLK, WNT8B, SIGLEC1, PLA2G1B, STRN, KRT37, PCNT, NELFCD, UCP1, TPH1, KITLG, PIWIL1, FOS, CD274, SFTPB, ASPSCR1, ATXN7, TIRAP,
PAM, P2RY2, STAM, SP8, SKP2, RASA3, GABARAPL2, NPM1, PRDX2, S100A10, NOS3, ARHGDIA, MEF2A, RELN, FPR2, CA1, VARS1, ITGA4, FOXC1, MPIG6B, PTP4A1, PRKAA1, CX3CL1, CUL2, ABL1,
B2M, NTSR2, SEPTIN7, POLR2B, TRPV4, PPIA, CTTN, DDX21, PPTC7, CUX1, TXN, SOS2, FGF6, CLSPN, ASPN, PPM1E, WDR1, GRIN2B, SMARCC1, CEACAM3, SNCA, UGCG, ITCH, CD72, MLST8,
ADCY6, ANKHD1, NCF1, PRLR, TYK2, NFAT5, AGO2, NRTN, RCC1, UBE2L6, CAPN12, PLCB2, VCAN, SIRT2, KIFC2, NT5E, ELOB, KRT14, HPSE, PPT2, SIAH1, TSSK4, CCL7, GDF10, EIF4E,
TSPAN1, HOXA9, MB, MATK, RORA, EPGN, CALCA, FUT3, IQSEC1, SLC7A11, RBX1, MAGEB16, POU5F1, FES, IGF2BP3, RGS10, AGGF1, ADRA1D, RASGRP3, MYL2, MAVS, ALG1L1P, CAPN8, POLB, PDZRN4,
BDP1, KIT, DUT, SNX9, LHCGR, GSTM3, TPM1, RAB11FIP1, ABI1, SMURF1, TRIM33, BAZ1A, POU2AF1, CLTB, YES1, PREB, DYNC1H1, BCR, NUP153, MPP1, MMP7, GPC3, NUMBL, PRL, ATE1,
AFF2, PIK3R1, CCR2, SPN, FRS3, PDCD1, HGS, RAET1E, DUSP8, NUCLEOLIN, KMT2C, KIAA1549, CLDN1, PLA2G4A, SYNGAP1, CTNND2, CACNG2, IL7, TBX21, APBB1IP, CRB2, BCAR1, DAP, CXCL1, H2AC20,
CLEC2D, S100A8, GSTA2, CD93, EYA4, SETD2, ARHGEF4, RPS6KA3, MON2, MAP2K2, CD3D, HTR2A, CD28, TNFRSF4, TXNRD2, STARD13, BRS3, CBLIF, GFAP, AVPR2, PPARGC1A, TLR3, GABARAP, RPS6KA2, SH3D19,
WNT7A, BDKRB2, CLTA, FADD, SRGAP1, PKP3, AKT2, HIPK2, ARHGEF26, DLG2, MMP12, GYPC, EYA1, DTX1, TNFSF12, IFIT3, RCVRN, LTB4R, INCENP, PPP1R1B, KRT1, ARHGAP35, FGA, KLRK1, MED18,
AQP5, CDX2, MMP3, WWP1, CD226, LCN2, ABCB1, MSLN, SEMA3E, ARHGAP29, PPP2CA, ALOX12, CORO1B, MME, KCNA3, NES, CDKN2B, TYRP1, IQGAP1, CTSD, DCTN1, SLC4A4, ATF4, CAPN6, MYL6B,
SLC16A3, SLC1A7, GTF2H2, RHOQ, S1PR2, PIK3R4, SH2B1, TSC2, UAP1L1, RGS19, CFH, MS4A1, APPL2, KRT19, SAP30, REPS1, OGN, RHOJ, TGFB3, MDK, SOCS2, ALG1, GPC6, PDZRN3, TREML1,
FGF21, IL6, CNN3, AKAP12, RAP1GAP, DLGAP5, WAS, SPRR2A, LEP, GET3, CLCN7, CDH17, PALLD, CDK10, ADD1, GSTA4, CXCL13, KIR2DL1, ZMIZ2, FGB, KLRD1, NALCN, POLK, NOX1, SH2D2A,
NBPF12, SOCS7, LLGL1, SELL, MLH1, HNRNPA2B1, DUSP3, PDE4A, ANGPT2, ERVW-1, RABL2A, LATS1, CLK3, GGA3, ETS1, SLC2A4, BHLHE40, RNF43, WWTR1, SIN3A, NR4A1, TRPM8, TK1, LPAR3, UBXN10,
NODAL, TM4SF4, PIK3C3, NFATC2, IFNB1, GDF1, BAZ2A, DIRAS3, NDUFB11, AIF1, PLK1, PACSIN3, STAB2, KIF11, CD14, AGA, SLC25A4, TJP3, ATF3, TRPS1, FURIN, NCOA2, PANX2, ATG12, RAB2B,
HNRNPU, DDX5, NCOR2, INHBB, FASLG, NRARP, SNAI1, DCX, ACP1, EPCAM, MAP3K12, BRD2, PRKAR1A, DNMT3A, TIAM1, PDX1, TNRC6B, NONO, PPEF2, MYL12B, CDK1, PPP1CC, PLEC, GRIP2, CHMP4B,
THY1, RGS21, DRD2, ELMO2, INPP5D, VCP, DOK1, ALX3, FCGR3A, MIB2, LDLR, AFF1, IL4, SYNJ2BP, SYNE1, SCN2A, IL2RA, ITGA2B, MYL12A, PIN1, MAPK9, GPT, SMPD2, SUCLG2, TRAK2,
LAPTM4B, TPH2, EDA, ISL1, CCNA2, RGCC, EZR, STK3, MSTN, LRGUK, IL10, FGF4, MS4A2, MAL, MCF2L, KIF9, H2BC21, CASK, FABP4, GHDC, GIGYF1, GSTA3, UBE2E3, WNT1, PTPRN,
CASR, GRAPL, NR4A2, KIF1B, GAD1, SERPINE1, FOXP2, NEK3, ALPP, MARCKS, PTHLH, TRPM7, MN1, TANK, RRAS, USP7, ARF4, TYR, RCAN1, IBTK, SPAG11B, KIF16B, ORAI1, EPHB6, PEMT,
DCLRE1C, AP2A1, ZNF77, TP53RK, RAPGEF1, MUC5B, METAP2, SEMA4C, CIP2A, DOCK2, SHH, YWHAZ, SFTPA2, PLAUR, RIMS2, KRT10, FOXK1, CHRNB1, HEATR6, DAXX, RMDN3, GRIN3A, PPA2, PITPNA, H4C15,
SREBF1, MAP2, ZBTB33, PRSS21, ACVR1B, EYA2, MAPK13, TAMALIN, PDE5A, USP8, TEAD1, IDH2, RHBDL2, CAV1, POLD1, EEFSEC, UBB, CNTNAP1, BORA, ALDOB, ZFYVE19, CAPNS1, UPK1B, CLEC6A, ACTN2,
PIDD1, DSTN, LAT, PAICS, GNA15, ATG13, GADD45A, PTPRE, OPRD1, SLC9A3, PPP1R1A, MSH3, NECTIN1, PGRMC1, C4A, DST, GRK2, OGT, IFNGR2, PIM2, UBE2E1, FSCN1, SEMA6D, ANKRD1, RAB12,
MEGF6, PDK1, XRCC5, ARRDC3, PPARA, PDXP, PPFIA1, IL24, TRAT1, EPHA6, TBP, SMAD1, ARHGEF19, CD2AP, MMP20, NUP98, MAPRE3, CDC42, NCS1, IL1R1, TXNDC9, MKNK2, ADH1C, STAT5A, CNR2,
HNRNPL, GPRC6A, KCNN4, SCRIB, ITGAV, NFATC1, TKTL1, DOCK6, PTF1A, FCGRT, PIAS4, ATP4A, SPNS2, FKBP1A, GATA6, RTKN, RANBP9, BTK, GTPBP4, TSPAN4, SEC23A, RBSN, FHOD1, IL6R, FCHO2,
GABBR1, SFN, TSHR, RASGRP2, HTRA1, RBMS1, SIRT6, CUBN, SH2B2, IGHV3-11, KIF4A, CXCL12, EDIL3, BDNF, RASSF1, TRIB3, ANXA4, PAPSS1, PARD3B, HSPA1A, STAP2, RAB22A, GPR161, GJA4, KCNJ11,
TRPC5, ADAP1, KLK4, SEMA4A, EVI2B, PRMT5, EIF4EBP3, VAMP2, WASF1, CRIPT, VPS4B, BCL2L11, ATG5, CYP2E1, GRB7, MAP2K1, SIRT1, RAB5C, GAS6, ARHGAP31, DGKB, CENPV, ETNK1, SRI, CDC37L1,
LAMB1, KMT2D, HUNK, PAK2, CRTC1, HSPB3, HEY2, ANXA3, SMAD9, GLI2, XK, MYLK4, COL4A3, AP2B1, SHC1, FGF11, RAB7B, CCKAR, EPO, ITGAX, TIE1, PPM1G, WDR48, EHD3, MED20,
ATAD2B, ANP32A, PTK2, GFI1, ADCY3, ETV3, CCR1, AP4E1, NTSR1, CPE, AXL, ASCL1, UBE2L3, TBX3, PTPRZ1, TOM1L1, RAB25, KAT5, STX1A, KCNA2, TNFSF10, SIGMAR1, CD300A, ABL2, SH3BGR,
TAC1, CD209, ARPC1B, VAMP4, PRKCA, PEPD, NECTIN2, SPON1, PLCG1, ITPR1, IRAK4, NAIP, CDC6, SH3GLB2, FEN1, SHARPIN, RIMS1, HSP90AA1, SASH3, SRSF1, CEACAM1, DLG3, AKT1S1, STS, GPR132,
G6PC1, THPO, DND1, VAMP7, AMBRA1, CD200R1, PTEN, PLXNB2, KLF8, PDE4D, SH3BP1, NR1I2, IL10RA, ELANE, BLNK, ZDHHC7, SET, RASA1, PPEF1, CHMP3, TSPAN33, FHL1, ATP12A, KMT2A, AFDN,
MAGEC2, FGF5, MTA2, FOSL1, PPM1L, PDZD2, DNMBP, DIRAS2, ZNF217, MYO9B, PDK4, TSPAN8, RETN, SELP, HNRNPDL, CFD, SEMA5A, SLC39A7, CSK, CDC14A, FBL, CCN4, NGEF, HIP1R, AKR1C3,
RGS4, NPHP4, RAP1B, INPP5A, MEST, SLAMF9, LAMA5, MYO6, CDCP1, SH2D1B, MMP11, FIS1, RNF111, MRC2, RBM10, MYO1B, IL38, TXNIP, DOK4, CHP1, EPM2A, KCNJ12, SRSF6, FBH1, SCX,
BMI1, FHDC1, DDIT3, ADGRB1, PATJ, RASGRF1, USF2, ADAM17, CYTH2, PMCH, ANKRD17, PICALM, APOE, PLXNA2, GOT2, CTF1, PTGER4, NEK6, SOCS3, DPYD, CLOCK, SF1, PACS2, MAP3K11, EVL,
ARHGAP22, PTGIR, SLC39A6, CASP6, PHEX, PLCB4, ESPN, EFS, CXCL2, PHGDH, TCP10L3, TESK1, MYH11, SRGAP2, ELN, CDH2, ETV1, ERLEC1, ITGB1, OPA1, C1R, EMP2, PPIF, NOD1, WASF3,
CD58, RPL10L, TENT4A, PIK3CA, SMAD6, CNTN1, FKBP4, VPREB1, DGKE, IL1RN, TNKS, SULF2, BMP15, LUM, RABL2B, GUCY2C, S1PR1, INSRR, KIAA1614, BEST1, NBL1, ABCA1, PNP, EEA1, FRMPD2,
FCRLA, AHNAK, LRRC7, VWF, MICA, NLRC4, TCF4, ITGAM, MUC6, STAT3, PC, VTN, DUOX2, COIL, PCBP1, SFRP4, ACKR5, REM2, STUB1, GLI1, SLC39A2, KDM1A, GNS, BIRC6, CDK15,
RECK, EPHA1, ELK4, PP2D1, OSM, RGS8, WASL, KIF1A, WIF1, RHOT2, CD163, PSPC1, PPT1, F10, BCAS3, MIA, RALA, ACP5, DLX2, CD24, SLC14A1, ADAM19, YWHAG, TRAF6, PEX11G,
TNS1, GRM8, PHLPP1, KIF20A, H4C3, PLA2G6, F2R, LTBR, MAP3K2, DSC3, VWA1, PSEN2, NFIA, H4C9, FGF13, FZD7, CARD9, GTF2B, KIR3DL2, SMN1, GHRL, RESP18, LIME1, PAX3, STAC,
CBLC, PIK3R3, ITGA8, H4C12, TYROBP, PIK3C2A, NRCAM, SPAG9, ITGA1, DVL1, NCF2, BARD1, SWAP70, APLP1, CRP, GLIS2, BST2, PLEKHG4B, KLHL2, KDM6B, LAG3, MYO1C, ADCYAP1R1, UNC5A, ARL11,
GJD2, SSPN, RPLP0, S100A4, MKI67, ACKR3, BECN1, HAX1, IL18, ITGB8, RCBTB1, KLF17, CD8A, FZD9, PLXNA4, APLP2, PCDH11X, INPP5B, IL9, PDPK1, TPM3, AMOT, CA4, PLEK, SCN5A,
INTS1, KDR, HCLS1, MTMR2, AFP, ARL13B, EPHB1, MTMR14, PSMA7, PECAM1, SORBS3, IGHV3-15, PIK3C2B, RND1, LEFTY1, AMY1B, SLAMF1, DMC1, FFAR4, RHOD, ALOX5, NEB, MAG, STAT6, ATXN2,
GSTP1, STK17B, LATS2, SLC1A3, CCR4, RPS6, SH3YL1, CYTH3, CLDN3, IGFBP3, EZH2, MDM4, ADAM12, CDK16, SLIT1, ESAM, FNBP1, CR2, CA7, VEGFC, DICER1, TLR7, MAP3K13, FKBP5, PTPRB,
SLC26A2, ZC3HAV1, NOXO1, PPP2CB, HSF1, MMP27, PRDM2, ICMT, S100A6, COX8A, RAD21, TAF6L, CNKSR2, TIMP4, OCRL, CETN2, COL1A1, CYFIP1, DMTN, ICAM3, SLC1A2, KAT2B, MCL1, PTK7, ATP6V0D2,
DNMT1, GJA10, PELI2, CTSC, HMCN2, TIGAR, HPN, KDM5C, ITGB7, MYPN, FOXA2, CEBPA, PTPN11, PRDX1, FOXM1, GP1BA, AMPH, MAP3K5, EFNA2, XPA, EDA2R, SERPINA6, LAMC2, CRIPTO, PEAR1,
ZBTB16, CACNA2D1, RHOBTB2, RNF14, GNRH1, CCNG2, PNRC1, MED29, EFNA5, EIF5B, ZNF384, CSH1, BTRC, PRUNE2, DOCK4, FN1, CBL, ZEB1, MOSPD3, CALM1, TNFSF11, RGS14, AFAP1L2, UGP2, NFE2L2,
CD300C, MT3, LARGE1, CCRL2, EPS8, CDK9, DAAM2, INSR, GABBR2, PITPNM1, VIM, ILKAP, SIGLEC5, HNRNPD, RNH1, CD86, ARF5, ALK, PFN2, HBEGF, DHH, CREB1, ARR3, ATN1, CUL1,
EPS15, COLEC12, EHD1, IL3, PEAK1, CSHL1, EXOC8, GPC5, FBLIM1, CFAP97, EXOC7, RAB14, FXR1, LAMA2, PTPRA, ESRRB, MMP9, OPTN, KIF2A, ARFIP2, NEDD8, CSN2, CD48, CD68, PARN,
PTPN21, IGHMBP2, CLDN7, NCR2, CAPN7, ELOVL4, DROSHA, CCL22, SYN2, DOCK9, SLC33A1, H4C11, OSCAR, CCNE1, TLR5, ADA, GNG13, IKBKB, CCKBR, SIRT4, HRC, RBPJ, GPC1, HSP90AB1, HES1,
CDK8, RIMBP3B, PTPRH, SLAMF7, A2M, ERBB3, MARK3, FOXP3, ANPEP, TXK, KCNB1, UGT1A8, CD47, SEC23B, KCNAB2, ST3GAL4, SGK3, SHB, ATIC, ATP1A2, YTHDC1, TERT, SKIL, SPI1, MFGE8
